Organism: Mus musculus
Source: Alliance of Genome Resources curated wild-type expression
Aspect: anatomical structure

Genes expressed here (2):
- Akr1c6 (aldo-keto reductase family 1, member C6): (TS23, RNA in situ) PMID:21267068
- Aldh1a2 (aldehyde dehydrogenase family 1, subfamily A2): (TS18, RNA in situ) PMID:21492869; (TS20, RNA in situ) PMID:21492869; 1 more

Further genes annotated to more specific terms (12):
- Adam12 (ADAM metallopeptidase domain 12)
- Muc16 (mucin 16)
- Dact1 (dishevelled-binding antagonist of beta-catenin 1)
- Smad3 (SMAD family member 3)
- Map3k7 (mitogen-activated protein kinase kinase kinase 7)
- Syt1 (synaptotagmin I)
- Alk (anaplastic lymphoma kinase)
- Trim2 (tripartite motif-containing 2)
- Spry2 (sprouty RTK signaling antagonist 2)
- Liph (lipase H)
- Atp1b1 (ATPase, Na+/K+ transporting, beta 1 polypeptide)
- Podn (podocan)

Structure: duodenum caudal part
Identifier: EMAPA:17194
Parent terms: part of midgut derived duodenum
Child terms with annotated genes: duodenum caudal part mesenchyme (1); duodenum caudal part epithelium (5); duodenum caudal part mesentery (6); duodenum caudal part lumen (2); duodenum caudal part mucosa (5)
